Disease: spinal muscular atrophy with progressive myoclonic epilepsy
Species: Rattus norvegicus
Database: Rat Genome Database disease ontology annotations
Description: A motor neuron disease characterized by severe and progressive myoclonic epilepsy and lower-motor-neuron disease that has material basis in homozygous or compound heterozygous mutation in the ASAH1 gene on chromosome 8p22.
Identifier: DOID:0111527
Synonyms: hereditary myoclonus and progressive distal muscular atrophy; hereditary myoclonus-progressive distal muscular atrophy syndrome; hereditary myoclonus with progressive distal muscular atrophy; Jankovic Rivera syndrome; SMA-PME; SMAPME
Parent terms: is a autosomal recessive disease; is a childhood spinal muscular atrophy; is a distal myopathy; is a progressive myoclonus epilepsy
Evidence codes: ISO sequence orthology; ISS sequence or structural similarity

Genes annotated directly (1):
- Asah1 (N-acylsphingosine amidohydrolase 1): ISO from OMIM; ISO from ClinVar PMID:16199547; ISS from MouseDO
